negative regulation of T cell activation (GO:0050868)
Homo sapiens, miEAA, GO Annotations indirect mature

microRNAs (262):
hsa-miR-1-3p, hsa-miR-101-5p, hsa-miR-103a-3p, hsa-miR-107, hsa-miR-10a-5p, hsa-miR-10b-3p, hsa-miR-1184, hsa-miR-1245a, hsa-miR-1247-3p, hsa-miR-125a-3p, hsa-miR-125a-5p, hsa-miR-1262, hsa-miR-1273h-5p, hsa-miR-129-5p, hsa-miR-1303, hsa-miR-1304-3p, hsa-miR-1306-5p, hsa-miR-1343-3p, hsa-miR-135a-5p, hsa-miR-135b-5p, hsa-miR-138-1-3p, hsa-miR-143-5p, hsa-miR-148b-5p, hsa-miR-149-3p, hsa-miR-1539,
hsa-miR-1587, hsa-miR-15a-5p, hsa-miR-15b-5p, hsa-miR-16-5p, hsa-miR-181a-5p, hsa-miR-185-5p, hsa-miR-186-3p, hsa-miR-195-5p, hsa-miR-1976, hsa-miR-198, hsa-miR-199a-5p, hsa-miR-199b-5p, hsa-miR-203b-3p, hsa-miR-21-5p, hsa-miR-2114-5p, hsa-miR-219b-3p, hsa-miR-24-3p, hsa-miR-25-3p, hsa-miR-2681-5p, hsa-miR-26b-5p, hsa-miR-29b-1-5p, hsa-miR-302f, hsa-miR-3074-5p, hsa-miR-30b-3p, hsa-miR-30c-1-3p,
hsa-miR-30c-2-3p, hsa-miR-3120-5p, hsa-miR-3124-3p, hsa-miR-3127-5p, hsa-miR-3134, hsa-miR-3157-5p, hsa-miR-3182, hsa-miR-3191-5p, hsa-miR-3193, hsa-miR-32-5p, hsa-miR-325, hsa-miR-329-3p, hsa-miR-329-5p, hsa-miR-335-5p, hsa-miR-3606-3p, hsa-miR-361-5p, hsa-miR-3617-3p, hsa-miR-362-3p, hsa-miR-3620-3p, hsa-miR-3620-5p, hsa-miR-363-3p, hsa-miR-367-3p, hsa-miR-3672, hsa-miR-3675-3p, hsa-miR-3689a-3p,
hsa-miR-3689b-3p, hsa-miR-3689c, hsa-miR-3689d, hsa-miR-370-3p, hsa-miR-3714, hsa-miR-371a-5p, hsa-miR-371b-5p, hsa-miR-373-5p, hsa-miR-374a-3p, hsa-miR-377-5p, hsa-miR-378a-5p, hsa-miR-383-3p, hsa-miR-3918, hsa-miR-3934-5p, hsa-miR-3941, hsa-miR-3944-5p, hsa-miR-3977, hsa-miR-421, hsa-miR-424-5p, hsa-miR-4277, hsa-miR-4279, hsa-miR-4282, hsa-miR-4284, hsa-miR-4292, hsa-miR-4302,
hsa-miR-4306, hsa-miR-4310, hsa-miR-4325, hsa-miR-4418, hsa-miR-4421, hsa-miR-4422, hsa-miR-4437, hsa-miR-4446-3p, hsa-miR-4464, hsa-miR-4504, hsa-miR-4524a-3p, hsa-miR-4534, hsa-miR-4539, hsa-miR-455-3p, hsa-miR-4644, hsa-miR-4656, hsa-miR-4674, hsa-miR-4677-3p, hsa-miR-4679, hsa-miR-4680-3p, hsa-miR-4684-5p, hsa-miR-4701-3p, hsa-miR-4703-3p, hsa-miR-4714-3p, hsa-miR-4722-3p,
hsa-miR-4722-5p, hsa-miR-4728-5p, hsa-miR-4733-5p, hsa-miR-4743-3p, hsa-miR-4748, hsa-miR-4768-3p, hsa-miR-4768-5p, hsa-miR-4777-3p, hsa-miR-4789-3p, hsa-miR-4789-5p, hsa-miR-4793-3p, hsa-miR-4797-5p, hsa-miR-497-5p, hsa-miR-498-5p, hsa-miR-5003-5p, hsa-miR-5007-5p, hsa-miR-5010-3p, hsa-miR-504-5p, hsa-miR-508-5p, hsa-miR-5087, hsa-miR-509-3-5p, hsa-miR-509-5p, hsa-miR-511-5p, hsa-miR-512-5p, hsa-miR-513a-3p,
hsa-miR-513b-5p, hsa-miR-513c-3p, hsa-miR-516a-3p, hsa-miR-516b-3p, hsa-miR-5189-3p, hsa-miR-5192, hsa-miR-548ao-5p, hsa-miR-548ax, hsa-miR-548az-5p, hsa-miR-548c-3p, hsa-miR-548g-3p, hsa-miR-548n, hsa-miR-548t-5p, hsa-miR-555, hsa-miR-556-3p, hsa-miR-5583-3p, hsa-miR-5585-5p, hsa-miR-5588-3p, hsa-miR-561-3p, hsa-miR-5694, hsa-miR-5699-3p, hsa-miR-574-5p, hsa-miR-592, hsa-miR-597-5p, hsa-miR-603,
hsa-miR-605-3p, hsa-miR-605-5p, hsa-miR-6068, hsa-miR-6086, hsa-miR-6134, hsa-miR-616-5p, hsa-miR-624-3p, hsa-miR-635, hsa-miR-640, hsa-miR-6499-3p, hsa-miR-6512-3p, hsa-miR-6513-3p, hsa-miR-6516-5p, hsa-miR-661, hsa-miR-668-3p, hsa-miR-6720-5p, hsa-miR-6727-3p, hsa-miR-6734-3p, hsa-miR-6736-5p, hsa-miR-6742-3p, hsa-miR-6747-3p, hsa-miR-6774-5p, hsa-miR-6776-5p, hsa-miR-6779-5p, hsa-miR-6780a-5p,
hsa-miR-6783-3p, hsa-miR-6784-3p, hsa-miR-6785-5p, hsa-miR-6788-5p, hsa-miR-6790-3p, hsa-miR-6791-3p, hsa-miR-6791-5p, hsa-miR-6795-3p, hsa-miR-6799-5p, hsa-miR-6802-3p, hsa-miR-6807-5p, hsa-miR-6808-5p, hsa-miR-6809-3p, hsa-miR-6814-5p, hsa-miR-6821-3p, hsa-miR-6829-3p, hsa-miR-6830-3p, hsa-miR-6831-3p, hsa-miR-6833-3p, hsa-miR-6835-3p, hsa-miR-6838-5p, hsa-miR-6847-3p, hsa-miR-6849-3p, hsa-miR-6851-5p, hsa-miR-6861-5p,
hsa-miR-6862-3p, hsa-miR-6864-3p, hsa-miR-6867-5p, hsa-miR-6872-3p, hsa-miR-6874-3p, hsa-miR-6880-5p, hsa-miR-6883-5p, hsa-miR-6885-3p, hsa-miR-6887-3p, hsa-miR-6888-3p, hsa-miR-6890-3p, hsa-miR-6893-3p, hsa-miR-6893-5p, hsa-miR-6895-5p, hsa-miR-7106-5p, hsa-miR-7152-5p, hsa-miR-7156-3p, hsa-miR-7157-5p, hsa-miR-7158-3p, hsa-miR-7162-5p, hsa-miR-764, hsa-miR-766-3p, hsa-miR-7703, hsa-miR-7847-3p, hsa-miR-7975,
hsa-miR-8055, hsa-miR-8062, hsa-miR-8079, hsa-miR-8082, hsa-miR-8485, hsa-miR-877-3p, hsa-miR-887-5p, hsa-miR-889-5p, hsa-miR-924, hsa-miR-92a-3p, hsa-miR-92b-3p, hsa-miR-940
